Set: B Cells Memory
Species: Homo sapiens
Database: Enrichr library PanglaoDB Augmented 2021
Set type: marker genes of a cell type
Resource: https://panglaodb.se/

Genes (147):
ACAP1 ADAM28 AIM2 ALOX5 ARHGAP25 ARHGAP30 ARHGAP9 BACH2 BANK1 BIN2 BLK BTK BTLA CCR6 CD180 CD19 CD1C CD22 CD244 CD27 CD300A CD37 CD38 CD48 CD52
CD53 CD69 CD72 CD79A CD79B CD80 CD84 CD86 CEACAM21 CLCA3P CLEC17A CLECL1 CORO1A CR2 CTSS CXCR5 CYTH4 CYTIP DENND5B DOK2 DPEP2 EVI2B FCER2 FCGR2B FCRL1
FCRL2 FCRL3 FGD2 FGR FRK GAPT GMFG GNG7 GPR174 GPR18 GPR65 GUSBP11 HHEX HLA-DOB HVCN1 IFNA10 IGHD IGHM IGKC IGLL3P IGLL5 IKZF1 IKZF3 IL10RA IL12RB1
IL16 IL2RG IL7 IRF8 ITGAL JAML LAPTM5 LILRB1 LILRB2 LSP1 LTB LY86 LY9 MAP4K1 MBL2 MNDA MPEG1 MS4A1 MYO1G NAPSB NCF1 NCF1B NCF1C NCF4 NCKAP1L
NKG7 NMBR NPIPB15 NT5E P2RX5 P2RY10 P2RY8 PARVG PAX5 PLEK PNOC PTPRC PTPRCAP PYHIN1 RALGPS2 RASAL3 RASGRP2 RCSD1 RHOH S1PR4 SASH3 SELL SIK1 SIT1 SLAMF1
SLAMF6 SLC12A1 SNX20 SP140 SPIB STAP1 TAGAP TBC1D10C TBX21 TCL1A TLR10 TMC8 TMEM156 TNFRSF13B TNFRSF17 TRAF3IP3 TRAF4 VNN2 VPREB3 WAS WDFY4 ZBTB32
